Disease: Lafora disease
Species: Homo sapiens
Database: Alliance of Genome Resources disease annotations
Description: A progressive myoclonus epilepsy characterized by myoclonus and/or generalized seizures, visual hallucinations, and progressive neurological decline with onset between 8 and 18 years of age that has material basis in homozygous or compound heterozygous mutation in either NHLRC1 on chromosome 6p22.3 or EPM2A on chromosome 6q24.3.
Identifier: DOID:3534
Synonyms: epilepsy, progressive myoclonic 2; EPM2; Lafora's disease; Lafora body disease; Lafora body disorder; Lafora myoclonic epilepsy
Parent terms: is a autosomal recessive disease; is a progressive myoclonus epilepsy; is a Nervous System Heredodegenerative Disorders
Child terms with annotated genes: Lafora disease 2 (1); Lafora disease 1 (1)
Evidence codes: IEA electronic annotation

Associated genes (4):
- EPM2A (EPM2A glucan phosphatase, laforin): implicated via orthology, IEA based on Epm2a (Mmu), epm2a (Dre)
- NHLRC1 (NHL repeat containing E3 ubiquitin protein ligase 1): implicated via orthology, IEA based on Nhlrc1 (Mmu)
- GYS1 (glycogen synthase 1): implicated via orthology, IEA based on Glys (Dme)
- GYS2 (glycogen synthase 2): implicated via orthology, IEA based on Glys (Dme)
